Phenotype: Elevated leukocyte cystine
Species: Homo sapiens
Database: Human Phenotype Ontology gene annotations
Description: An increased concentration of cystine within white blood cells.
Identifier: HP:0032639
Parent terms: is a Elevated intracellular cystine

Genes with this phenotype in their diseases (1):
- CTNS (cystinosin, lysosomal cystine transporter): Ocular cystinosis (ORPHA:411641, very frequent); nephropathic cystinosis (OMIM:219800, 15/15); Juvenile nephropathic cystinosis (ORPHA:411634, occasional); 1 more
